# core promoter sequence-specific DNA binding

Organism: Canis lupus familiaris
Source: Gene Ontology annotations
Aspect: molecular function
Evidence codes: IBA biological aspect of ancestor; IEA electronic annotation

Binding to a sequence of DNA that is part of a core promoter region. The core promoter is composed of the transcription start site and binding sites for the RNA polymerase and the basal transcription machinery. The transcribed region might be described as a gene, cistron, or operon.

Genes annotated directly (2):
- DRAP1 (DR1 associated protein 1): enables, IBA; IEA
- TAF4 (TATA-box binding protein associated factor 4): contributes to, IEA

Genes annotated directly: enables, IEA (11):
- A0A8I3S594
- NR3C1 (nuclear receptor subfamily 3 group C member 1)
- A0A8I3NL68
- AGO2 (argonaute RISC catalytic component 2)
- AGO1 (argonaute RISC component 1)
- HDAC1 (histone deacetylase 1)
- POLR2A (RNA polymerase II subunit A)
- ZBTB17 (zinc finger and BTB domain containing 17)
- ZNF143 (zinc finger protein 143)
- KLF10 (KLF transcription factor 10)
- TBP (TATA-box binding protein)

Further genes annotated to more specific terms (13):
A0A8I3RYZ5 CEBPB FOS GBX2 GTF2A1 GTF2A1L GTF2B RELA RFX7 RUVBL2 SMARCB1 TAF1B TAF1C

Identifier: GO:0001046
Parent terms: is a transcription cis-regulatory region binding
Child terms with annotated genes: RNA polymerase II core promoter sequence-specific DNA binding (11); RNA polymerase I core promoter sequence-specific DNA binding (5)
